# viral budding from plasma membrane (GO:0046761)

Organism: Mus musculus
Source: miEAA, GO Annotations indirect mature

microRNAs (10):
mmu-miR-125b-5p, mmu-miR-1264-3p, mmu-miR-1958, mmu-miR-3069-5p, mmu-miR-329-3p, mmu-miR-340-5p, mmu-miR-362-3p, mmu-miR-362-5p, mmu-miR-466i-3p, mmu-miR-5134-5p
